Organism: Gallus gallus
Source: Gene Ontology annotations
Aspect: biological process
Evidence codes: IBA biological aspect of ancestor; IEA electronic annotation

Genes annotated directly (4):
- PPM1F (protein phosphatase, Mg2+/Mn2+ dependent 1F): involved in, IEA
- RARRES2 (retinoic acid receptor responder (tazarotene induced) 2): involved in, IBA
- THBS1 (thrombospondin 1): involved in, IEA
- PDGFRB (platelet derived growth factor receptor beta): involved in, IEA

Further genes annotated to more specific terms (49):
A0A8V0ZGI1, ADAM10, ADAM17, ANO6, BMPR2, C1QBP, CALR, CCR2, CCR5, CD74, CMKLR1, CREB3L4, DAPK2, DNM1L, DSCAM, EDN2, EDN3, F3, F7, FGF16, FGFR1, GAS6, HSPB1, IL12A, IL16,
KDR, LGMN, MCU, MOSPD2, MSTN, NCKAP1L, NTRK3, P2RX4, PGF, PLA2G7, PRKD1, PTK2B, RAC1, RIPOR2, S100A14, SCG2, SLIT2, SMOC2, STK39, SWAP70, TRPV4, VEGFA, VEGFC, WNK1

GO term: positive regulation of chemotaxis
Any process that activates or increases the frequency, rate or extent of the directed movement of a motile cell or organism in response to a specific chemical concentration gradient.
Identifier: GO:0050921
Synonyms: up regulation of chemotaxis; up-regulation of chemotaxis; upregulation of chemotaxis
Parent terms: is a positive regulation of response to external stimulus; is a positive regulation of locomotion; is a regulation of chemotaxis
Regulates: positively regulates chemotaxis
Child terms with annotated genes: positive regulation of leukocyte chemotaxis (34); positive regulation of axon extension involved in axon guidance (2); positive regulation of negative chemotaxis (1); positive regulation of positive chemotaxis (10); positive regulation of cell chemotaxis to fibroblast growth factor (1); positive regulation of endothelial cell chemotaxis (8)
